Organism: Mus musculus
Source: Alliance of Genome Resources disease annotations
Evidence codes: IEA electronic annotation

Associated genes (1):
- Gnb4 (guanine nucleotide binding protein (G protein), beta 4): implicated via orthology, IEA based on GNB4 (Hsa)

Disease: Charcot-Marie-Tooth disease dominant intermediate F
A Charcot-Marie-Tooth disease intermediate type that has material basis in heterozygous mutation in the GNB4 gene on chromosome 3q28.
Identifier: DOID:0110206
Synonyms: autosomal dominant intermediate Charcot-Marie-Tooth disease type F; CMTDIF; GNB4-RELATED CONDITION
Parent terms: is a Charcot-Marie-Tooth disease intermediate type; is a autosomal dominant disease
